Organism: Rattus norvegicus
Source: PANTHER Pathway, Enrichment Map gene sets
Note: members projected from human orthologs

Genes (2):
- Lipc (lipase C, hepatic type)
- Lipe (lipase E, hormone sensitive type)

Pathway: Triacylglycerol metabolism
Identifier: P02782
